Organism: Homo sapiens
Source: Harmonizome
Statements describing functions of genes distilled from biomedical publications

phe34: F11, SERPINE2
m118k: PPP3R1, TP53
microchimerism: CD46, HLA-DQA1, HLA-DQB1, HLA-DRB1
pirfenidone: AGT, COL1A2, SERPINE1, SERPINH1
slx1: MUS81, SLX4
cramp: CAMP, PRKRA, SGCE, TOR1A
lamellation: COL4A3, COL4A4
plexina1: KDR, NRP1, PLXNA1, SEMA3A
mek1c121s: BRAF, MAP2K1
scc15: ADIPOQ, CDKN2A, SMAD2
d13: ASPN, CASP6, MAPT, RGS19
p188: IL6, MAPK14
fecundity: CYP1A2, F5, FMR1, GDF9, IL10, INHBB
s98: CDKN1A, MAP3K5
milrinone: ADRB1, ADRB2
  A member of the class of bipyridines that is 2-pyridone which is substituted at positions 3, 5, and 6 by cyano, pyrid-4-yl, and methyl groups, respectively. It is used (particularly intravenously, as the lactate) for the short-term management of severe heart failure. (Chemical Entities of Biological Interest Ontology, CHEBI_50693)
salmeterol: ADRB2, IL10, IL13, IL5
mk5: DNAJB1, MAPK4, MAPKAPK5, PRKACA, RPS6KA1, YWHAE
bre1: RNF20, RNF40
sei1: MAP3K5, SERTAD1
borate: ORAI1, ORAI2, ORAI3, SLC4A11, STIM1
six1eya: EYA2, SIX1
paralytic: ICAM1, PVR, SCN4A
omegasome: EMC6, RAB5A
  Omega-shaped (as in the Greek capital letter) intracellular membrane-bounded organelle enriched in phosphatidylinositol 3-phosphate and dynamically connected to the endoplasmic reticulum. Omegasomes are the first step of the formation of autophagic vacuoles via the pre-autophagosomal structures. (Gene Ontology, GO_1990462)
tdp: FUS, HSPB1, MAPT, TARDBP
rhodococcus: LY96, TLR4
nup160: NUP160, POM121
  nucleoporin 160kDa. NUP160 is 1 of up to 60 proteins that make up the 120-MD nuclear pore complex, which mediates nucleoplasmic transport.[supplied by OMIM, Apr 2004] (NCBI Entrez Gene Database, 23279)
porphyrias: CPOX, CYP2D6, FECH, HMBS, PPOX
hibernation: AKR1C3, PTGDS
  Any process in which an organism enters and maintains a period of dormancy in which to pass the winter. It is characterized by narcosis and by sharp reduction in body temperature and metabolic activity and by a depression of vital signs. (Gene Ontology, GO_0042750)
peo: AFG3L2, TWNK, POLG, SPG7
hnf: HNF4A, SERPINA6, SLCO1B1, TRPC1

Collection: GeneRIF Biological Term Annotations
